# ZNF518A (zinc finger protein 518A)

Organism: Homo sapiens
Source: ChEA3 tissue library, heart
Content: genes co-expressed with the factor in samples of this tissue

Co-expressed genes (300):
CASP8AP2, ZNF718, PARGP1, ZNF550, KCNJ13, BMS1P4, BMS1P2, CC2D2B, RP11-815J4.6, AC092835.2, DGCR5, AC002429.5, IQCH, SCAMP1, ZNF512, SUGT1P3, TAS2R12P, GNRHR, HAPSTR1, RP1-274L7.4, KLRA1P, RP11-507M3.1, FXYD2, RP11-206L10.8, ANOS2P,
VDAC1P8, TPTE2P2, RP11-177B4.1, ALG1L2, BRI3BP, SUGT1, UGT2A3, SCN1A, PRIM2, UGT2B7, BMS1P7, HSD3BP5, ANKRD18DP, NKAPP1, NFATC3, RP11-497H16.7, ACMSD, YTHDF3, MRPS31P4, CEP164P1, OR2C3, SPINK7, RP11-834C11.7, GHRL, TPTE2P6,
RP11-553K23.2, RP11-295P9.13, AC006116.20, GUCY2C, CFAP47, RSU1P3, CCDC200, DNAAF4, MEI4, CTD-2666L21.1, PRSS51, AC009120.3, OR7E126P, RPSAP41, SMURF2P1, DPYS, ACKR5, INSL6, TEX21P, AC004381.8, CDR1, KRT18P60, ATP6V0D2, SEPTIN14P19, IQANK1,
ARHGEF38, BAGE2, LINC00674, UBXN8, RP11-495P10.10, OR2A1, ZNF883, RBBP4P2, AC016582.2, ANKRD20A5P, BMS1P17, PGBD4P3, CYP4F11, AQP2, RP11-353N4.5, GLUD1P2, TAT, RP11-27I1.4, GPR79P, ENPP7P4, HNRNPA1P7, RP11-551L14.8, RPL23AP34, RP11-403I13.4, Z97634.3,
CTD-2547E10.6, MKRN3, ATP13A4, BCORP1, RP11-848G14.2, OR52H2P, CTC-295J13.3, RP13-33H18.1, FAM91A3P, ULK4P2, FAM135B, RP11-84A14.6, RP11-885B4.2, PKD1L3, HMGB1P35, C4BPA, RP11-795F19.5, DMBT1, OR5BK1P, SHISAL2A, RP11-472I20.5, SPTLC1P1, SLC24A4, PLGLB2, PARG,
ZNF839P1, KRT4, STRIP1, SRP54-AS1, PA2G4P4, GOLGA8M, SCEL, HSD3B1, MBL1P, DEFB109B, RP11-343C2.7, WEE2, AC000095.12, RP11-382B18.5, XX-FW81066F1.2, CCDC196, CCDC179, F11, AKR1C8, MGAM2, ERLEC1P1, RP11-50E11.2, PPP1R42, UGT1A6, SAA2-SAA4,
HSFY2, KRT13, PPP1R2P1, FAM25A, SCGB1A1, RP11-262H14.11, LRTM3, SRD5A2, SAA4, KIZ, ADAM20P1, RP11-506K19.1, HSD17B13, CDH9, HCG22, KRTAP5-11, PDZK1P1, RP11-100G15.12, INHCAP, RP11-407P15.1, LGALS17A, PPP1R2, ACSM4, ULK4P3, BP-2171C21.2,
RP11-403I13.9, CTD-2285G11.1, RPL23AP2, VPS11, BMS1P21, PTPRVP, AC130709.1, C3orf85, RP3-465N24.5, CYP4F2, C20orf204, KRT6C, RP11-346J10.2, ACOT6, AC093642.5, POLR1HASP, PFN1P3, RP11-755J8.1, MRPL35P3, FAM238A, ZBTB32, CYP4A26P, ENO4, NYAP2, HCG27,
SNX18P26, DEFB109D, LASP1NB, BMS1P22, ALDH3B2, CTD-2313N18.7, MT1DP, RNASE3, RP11-343C2.9, RP11-213G2.1, FAM25BP, ZP3RP, BLNK, RP11-69H7.2, ATP13A5, FAM187B2P, TMEM238L, SYNJ2BP-COX16, RPS21P4, AF011889.5, NR2E3, TEX12, CH17-385C13.2, IL36RN, UGT2B10,
MISFA, XXBAC-BPG181B23.6, RP4-614O4.11, ULK4P1, RP11-23J9.6, MS4A15, MIPEPP3, RP11-204M4.2, AC005752.10, MUC22, TRGV1, AC010642.2, RP11-157L3.6, FAM3D, SMIM2, PGA4, RP11-141C7.5, DEFB109A, SPDYE18, DRC11L, STPG4, RP1, ZNF705A, LY6D, MUC5B,
KRT6A, AGAP13P, RNF186, RP11-1036E20.7, KRT5, RP11-330M2.4, GJA9, RP11-123K3.4, AP005242.1, ESRRAP2, OFD1P6Y, OR6U2P, BMS1P3, RP11-73B2.6, RP11-274B21.13, HLA-L, RAB28P5, RP11-508N22.9, RP5-937E21.8, RPL23AP18, CD99P1, RP11-403P17.5, SIGLEC22P, RP11-113D6.10, REG3G,
SFTA3, RPL23AP51, RP11-17M15.2, AC018804.6, NPM1P23, AP002884.2, RP3-511B24.5, DFFBP1, AC144568.4, PFN1P4, DPPA2P4, PDE4DIPP4, SPINK13, NUS1P2, RP11-605P22.1, AC213203.1, AC131097.4, TRPM5, RP11-6B6.3, RP11-1221G12.2, CH17-478G19.2, GS1-114I9.3, RP11-15B24.3, RP11-848P1.9, TRGV2
